Gene set: PMC11373733-ABR-13-34_Suppl1.pdf-133-MYRFL_MYRFL
Species: Homo sapiens
Database: Harmonizome dataset Rummagene Transcription Factor Associations 2026
Study: PMC11373733
Set type: transcription factor
Association: gene-transcription factor associations from automated text-mining of biomedical literature
Measurement: association by text-mining

Genes (33):
APOE, ATF6B, ATP5MC1, CDC26, CNDP2, CNOT1, COL1A1, DNAJC1, EIF3C, FBXO16, GPS1, GSDME, HSD17B12, IL2RG, KCNK1, KLHL31, KLK10, LGALS2, LRRC26, MCM3AP, MFSD2B, MRPS33, PLBD2, PRELID2, RECQL,
SIGLEC15, SLC26A2, SPAG4, SRMS, SSR4, TYSND1, ZDHHC18, ZNF286A
